TFAP2A (Homo sapiens): relations recorded in MSigDB transcription factor motif sets

TFAP2A controls expression of ADGRL3; ADRA2C; AHNAK; APLP1; APLP2; ARHGAP36; ARID1A; ARPC4; ARTN; ASS1; ASTN1; ATF5; ATP5PD; ATP6V1D; BAG6; BARX1; BBS10; BCL3; C2CD2L; C6orf89; CABP7; CBX6; CCDC24; CD83; CDC14A.
TFAP2A controls expression of CDK9; CENPB; CERCAM; CHRDL1; CIAO1; CIB1; CIC; CITED1; CLDN7; CMTR1; CNKSR1; CNKSR2; CREB3L1; CSMD3; CSRP3; CTCF; CTDNEP1; CXXC5; DDR1; DGCR2; DGKG; DLL4; DMPK; DPF3; DRD2.
TFAP2A controls expression of DSCAM; DSCAML1; E2F3; EGLN2; EIF2S1; EIF3A; ELOVL1; ELP5; ENOPH1; ERF; ESAM; ETV4; FAM76A; FBRS; FBXL12; FBXL9P; FBXO34; FER1L6-AS1; FKBP14; FKRP; FRMPD1; G3BP1; GAS7; GNL1; GRHL2.
TFAP2A controls expression of GRIK3; HIC1; HIF1A; HNRNPDL; HNRNPL; HOXA3; HOXC10; HR; HSD11B2; IGF2BP1; IGFBP7; IL11; IL4I1; IRF1; JADE1; JADE2; JARID2; JOSD2; JPH1; JUND; KAT5; KCNH8; KCNK12; KDM2A; KDM3B.
TFAP2A controls expression of KITLG; KLF10; KLF12; KLF13; KRT4; L1CAM; LCOR; LDB1; LHX6; LIN28A; LMO4; LOXL4; LRP1; LRP8; LTA; LUC7L2; MAFB; MAP1B; MAP1LC3A; MAP2K2; MAP3K11; MAP3K6; MAP4; MARCKSL1; MED13.
TFAP2A controls expression of MFNG; MKNK2; MLX; MMP14; MXD4; NACC1; NDST1; NETO1; NFAT5; NFATC3; NFIB; NFKBID; NIBAN1; NOTCH3; NR2C2; NR3C1; NSMF; NUFIP2; NUP62; NXPH4; NYAP1; P4HA1; PABPC1; PABPC4; PAK3.
TFAP2A controls expression of PCIF1; PDGFB; PDLIM2; PHC2; PITX2 [PMID 15475956, 22735262]; PKN1; PLEKHA8; PLP2; PLXNC1; POU3F1; POU3F2; PPARD; PPM1E; PPP1R12C; PPP2R5B; PRDM16; PRPH; PRR3; PTGES3; PTGIR; PTMA; PTPRG; RAB5C; RAPGEFL1; RARA.
TFAP2A controls expression of RARG; RBM15B; RCOR2; RELB; RFX6; RIPOR1; RNF220; RPIA; RTL9; RXRB; S100A16; SCN5A; SEMA6C; SIX1; SLC12A4; SLC25A28; SLC39A7; SLC6A11; SLITRK5; SMAD7; SMG1; SOS1; SOX10; SOX5; SOX9.
TFAP2A controls expression of SP3; SP4; SPAG9; STAT3; SVBP; TEAD2; TFAP4; THAP11; THRA; TIGD6; TLK2; TMEM127; TMEM131L; TMEM208; TMEM256; TMSB4Y; TRERF1; TRMT1; TRPC1; TSPAN17; TSSK1B; TSSK3; TTBK2; UBA3; UBE2M.
TFAP2A controls expression of UBTF; USP49; UST; VEGFA [PMID 8756616, 8917528, 14744778, 17804822, 22735262]; WDR53; WNK2; WNK4; WNT10A; YTHDF2; ZBTB7A; ZFAND3; ZFP36L1; ZNF281; ZNF335; ZNF362; ZNF703; ZNRF2.
TFAP2A has its expression controlled by FOXO4; HOXA9; LEF1; LHX3; MEF2A; MEIS1; NF1; PTF1A; TCF3; VSX1; ZEB1.